ERCC2
Homo sapiens, miEAA, NPInter mature

microRNAs (6):
hsa-miR-376b-3p, hsa-miR-382-5p, hsa-miR-1226-3p, hsa-miR-376a-3p, hsa-miR-6893-3p, hsa-miR-370-3p
